# USP10

Organism: Homo sapiens
Source: miEAA, NPInter mature

microRNAs (13):
- hsa-miR-181b-3p
- hsa-miR-4311
- hsa-miR-1294
- hsa-miR-455-3p
- hsa-miR-6504-3p
- hsa-miR-532-3p
- hsa-miR-652-3p
- hsa-miR-219a-1-3p
- hsa-miR-409-5p
- hsa-miR-3064-3p
- hsa-miR-1306-3p
- hsa-miR-3174
- hsa-miR-574-3p
